Organism: Rattus norvegicus
Source: Gene Ontology annotations
Aspect: molecular function
Evidence codes: IEA electronic annotation

Genes annotated directly (1):
- Akr1b1 (aldo-keto reductase family 1 member B1): enables, IEA

GO term: D-xylose reductase (NADPH) activity
Catalysis of the reaction: xylitol + NADP+ = D-xylose + NADPH + H+.
Identifier: GO:0032866
Synonyms: D-xylose:NADP reductase activity
Parent terms: is a aldose reductase (NADPH) activity
